Set: PMC6044037-12864 2018 4895 MOESM5 ESM.xlsx-A549 Up AF-ens Gene
Species: Homo sapiens
Database: Enrichr library Rummagene signatures
Study: PMC6044037
Set type: gene sets mined from supplementary tables of open-access papers
Resource: https://rummagene.com/

Labelled up (49):
- FAHD2A (fumarylacetoacetate hydrolase domain containing 2A)
- PLIN2 (perilipin 2)
- KCNK4 (potassium two pore domain channel subfamily K member 4)
- TAFA3 (TAFA chemokine like family member 3)
- TMEM191C (transmembrane protein 191C)
- GCK (glucokinase)
- RNF183 (ring finger protein 183)
- CST3 (cystatin C)
- CITED2 (Cbp/p300 interacting transactivator with ED-rich tail 2)
- FAHD2B (fumarylacetoacetate hydrolase domain containing 2B)
- C1QL1 (complement C1q like 1)
- APOL1 (apolipoprotein L1)
- CD53 (CD53 molecule)
- CCNG2 (cyclin G2)
- SLC38A5 (solute carrier family 38 member 5)
- LBHD2 (LBH domain containing 2)
- TMEM191B (transmembrane protein 191B)
- IGFBP1 (insulin like growth factor binding protein 1)
- COL9A3 (collagen type IX alpha 3 chain)
- MAN1C1 (mannosidase alpha class 1C member 1)
- APOL2 (apolipoprotein L2)
- VAMP5 (vesicle associated membrane protein 5)
- TNFAIP6 (TNF alpha induced protein 6)
- EGR1 (early growth response 1)
- SLC45A1 (solute carrier family 45 member 1)
- ERRFI1 (ERBB receptor feedback inhibitor 1)
- TMEM163 (transmembrane protein 163)
- HILPDA (hypoxia inducible lipid droplet associated)
- SULT2B1 (sulfotransferase family 2B member 1)
- TMEM160 (transmembrane protein 160)
- CTBP2 (C-terminal binding protein 2)
- DUSP1 (dual specificity phosphatase 1)
- SLC2A14 (solute carrier family 2 member 14)
- TEKT3 (tektin 3)
- SHD (Src homology 2 domain containing transforming protein D)
- HSPB1 (heat shock protein family B (small) member 1)
- SERPING1 (serpin family G member 1)
- LZTS1 (leucine zipper tumor suppressor 1)
- GAL3ST1 (galactose-3-O-sulfotransferase 1)
- ORM1 (orosomucoid 1)
- ORM2 (orosomucoid 2)
- ACOT2 (acyl-CoA thioesterase 2)
- NDRG1 (N-myc downstream regulated 1)
- SLC2A3 (solute carrier family 2 member 3)
- ACOT1 (acyl-CoA thioesterase 1)
- ADM (adrenomedullin)
- SLC2A1 (solute carrier family 2 member 1)
- IGFBP3 (insulin like growth factor binding protein 3)
- TMEM37 (transmembrane protein 37)
